Kinase: ROCK2 (Rho associated coiled-coil containing protein kinase 2)
Organism: Homo sapiens
Source: KEA3, PhosphoSitePlus 2021 library
Content: substrates from PhosphoSitePlus

Substrates (17):
CNN3 PPP1R12A MYL2 NCF1 APP SORL1 DAB2 BACE1 SLC9A1 PPP1R14B LIMK2 DPYSL2 ROCK2 EEF1A1 NFATC1 PPP1R14A SH3GL2
